Organism: Escherichia coli K-12
Source: Gene Ontology annotations
Aspect: biological process
Evidence codes: IBA biological aspect of ancestor; IDA direct assay; NAS non-traceable author statement

Genes annotated directly (5):
- zntB (Zn(2(+)):H(+) symporter): acts upstream of or within, IDA PMID:29101379
- znuB (Zn(2(+)) ABC transporter membrane subunit): acts upstream of or within, IDA PMID:9680209 | involved in, NAS PMID:9680209; IBA
- znuA (Zn(2(+)) ABC transporter periplasmic binding protein): involved in, NAS PMID:9680209
- zupT (divalent metal ion transporter ZupT): involved in, IDA PMID:11790762
- znuC (Zn(2(+)) ABC transporter ATP binding subunit): involved in, NAS PMID:9680209

Complexes and other annotated entities (1):
- Zinc ABC transporter complex: involved in, NAS PMID:9680209

GO term: zinc ion import across plasma membrane
The directed movement of zinc(2+) ions from outside of a cell, across the plasma membrane and into the cytosol.
Identifier: GO:0071578
Synonyms: zinc II ion plasma membrane import; zinc II ion transmembrane import; zinc import; zinc ion import into cell; zinc uptake
Parent terms: is a zinc ion transmembrane transport; is a inorganic cation import across plasma membrane
